Organism: Danio rerio
Source: Alliance of Genome Resources disease annotations
Evidence codes: IEA electronic annotation

Associated genes (1):
- tmem43 (transmembrane protein 43): implicated via orthology, IEA based on TMEM43 (Hsa)

Disease: autosomal dominant Emery-Dreifuss muscular dystrophy 7
An Emery-Dreifuss muscular dystrophy that has material basis in an autosomal dominant mutation of the TMEM43 gene on chromosome 3p25.1.
Identifier: DOID:0070252
Synonyms: EDMD7; Emery-Dreifuss muscular dystrophy 7, AD
Parent terms: is a autosomal dominant disease; is a Emery-Dreifuss muscular dystrophy
